Organism: Mus musculus (genes given as human orthologs)
Source: Harmonizome dataset MPO Gene-Phenotype Associations
Set type: phenotype
Association: gene-phenotype associations from phenotyping studies of knockout mice
Measurement: association by various assays depending on phenotype

Genes (22):
- ALDH1A2 (aldehyde dehydrogenase 1 family member A2)
- ANGPT1 (angiopoietin 1)
- ARID1A (AT-rich interaction domain 1A)
- EFNB2 (ephrin B2)
- EP300 (EP300 lysine acetyltransferase)
- EPHB4 (EPH receptor B4)
- ERBB2 (erb-b2 receptor tyrosine kinase 2)
- ERBB4 (erb-b2 receptor tyrosine kinase 4)
- GJC1 (gap junction protein gamma 1)
- HAND2 (heart and neural crest derivatives expressed 2)
- HAS2 (hyaluronan synthase 2)
- HIF1A (hypoxia inducible factor 1 subunit alpha)
- HTR2B (5-hydroxytryptamine receptor 2B)
- MAPK14 (mitogen-activated protein kinase 14)
- NKX2-5 (NK2 homeobox 5)
- NR2F2 (nuclear receptor subfamily 2 group F member 2)
- NRG1 (neuregulin 1)
- OVOL2 (ovo like zinc finger 2)
- POR (cytochrome p450 oxidoreductase)
- TEK (TEK receptor tyrosine kinase)
- TMOD1 (tropomodulin 1)
- XBP1 (X-box binding protein 1)

Set: absent myocardial trabeculae
absence of the supporting bundles of muscular fibers lining the walls of the heart (Mammalian Phenotype Ontology, MP_0000293)
Link: http://www.informatics.jax.org/searches/Phat.cgi?id=MP:0000293
